Cell type: Eosin.precursors, Embryoid body
Species: Homo sapiens
Database: singleCellBase
Papers: Expression of RUNX1-ETO Rapidly Alters the Chromatin Landscape and Growth of Early Human Myeloid Precursor Cells
Tissue: Embryoid body

Markers, PMID 32460028 (1):
GATA2
